decreased circulating aldosterone level
Rattus norvegicus, Rat Genome Database, Mammalian Phenotype annotations

decreased in the blood concentration of the hormone that is secreted by the adrenal cortex and regulates sodium conservation and potassium secretion in the distal renal tubule

Identifier: MP:0002667
Synonyms: hypoaldosteronism; reduced circulating aldosterone level
Parent terms: is a decreased circulating mineralocorticoid level; is a abnormal circulating aldosterone level

Genes whose perturbation gives this phenotype (3):
- C3 (complement C3): PMID:30256128
- Cfb (complement factor B): PMID:28739975
- Kcnj16 (potassium inwardly-rectifying channel, subfamily J, member 16): PMID:28931751
